Organism: Homo sapiens
Source: Harmonizome dataset PFOCR Pathway Figure Associations 2023
Set type: pathway

Genes (39):
- ADAM17 (ADAM metallopeptidase domain 17)
- APH1A (aph-1A gamma-secretase subunit)
- CCN3 (cellular communication network factor 3)
- DLL1 (delta like canonical Notch ligand 1)
- DLL3 (delta like canonical Notch ligand 3)
- DLL4 (delta like canonical Notch ligand 4)
- DTX1 (deltex E3 ubiquitin ligase 1)
- DTX2 (deltex E3 ubiquitin ligase 2)
- DTX3 (deltex E3 ubiquitin ligase 3)
- DTX3L (deltex E3 ubiquitin ligase 3L)
- DTX4 (deltex E3 ubiquitin ligase 4)
- DVL1 (dishevelled segment polarity protein 1)
- DVL2 (dishevelled segment polarity protein 2)
- DVL3 (dishevelled segment polarity protein 3)
- EP300 (EP300 lysine acetyltransferase)
- GSK3B (glycogen synthase kinase 3 beta)
- ITCH (itchy E3 ubiquitin protein ligase)
- JAG1 (jagged canonical Notch ligand 1)
- JAG2 (jagged canonical Notch ligand 2)
- LFNG (LFNG O-fucosylpeptide 3-beta-N-acetylglucosaminyltransferase)
- MAML1 (mastermind like transcriptional coactivator 1)
- MFNG (MFNG O-fucosylpeptide 3-beta-N-acetylglucosaminyltransferase)
- NCSTN (nicastrin)
- NFKB1 (nuclear factor kappa B subunit 1)
- NOTCH1 (notch receptor 1)
- NOTCH2 (notch receptor 2)
- NOTCH3 (notch receptor 3)
- NOTCH4 (notch receptor 4)
- NUMB (NUMB endocytic adaptor protein)
- NUMBL (NUMB like endocytic adaptor protein)
- PSEN1 (presenilin 1)
- PSEN2 (presenilin 2)
- PSENEN (presenilin enhancer, gamma-secretase subunit)
- RBPJ (recombination signal binding protein for immunoglobulin kappa J region)
- RBPJL (recombination signal binding protein for immunoglobulin kappa J region like)
- RFNG (RFNG O-fucosylpeptide 3-beta-N-acetylglucosaminyltransferase)
- SMAD3 (SMAD family member 3)
- SMAD4 (SMAD family member 4)
- SNW1 (SNW domain containing 1)

Set: PMC2891586__F3
Protein-Protein Interactions Essentials: Key Concepts to Building and Analyzing Interactome Networks (Pathway Figure Optical Character Recognition, )
Study: PMC2891586
Link: https://pfocr.wikipathways.org/figures/PMC2891586__F3.html
